# TCMDC-125813

Organism: Homo sapiens
Source: DGIdb

Targets (6):
- DNMT1 (DNA methyltransferase 1): DTC
- EHMT2 (euchromatic histone lysine methyltransferase 2): DTC
- GLP1R (glucagon like peptide 1 receptor): DTC
- RAD52 (RAD52 DNA repair protein): DTC
- RAD54L (RAD54 like): DTC
- SMARCA2 (SWI/SNF related BAF chromatin remodeling complex subunit ATPase 2): DTC
